BRF2 (BRF2 general transcription factor IIIB subunit)
Homo sapiens, RegNetwork

Targets (38):
- ABL1 (ABL proto-oncogene 1, non-receptor tyrosine kinase)
- AIF1L (allograft inflammatory factor 1 like)
- ANKRD30BL (ankyrin repeat domain 30B like)
- BCR (BCR activator of RhoGEF and GTPase)
- CCDC116 (coiled-coil domain containing 116)
- COMT (catechol-O-methyltransferase)
- CRKL (CRK like proto-oncogene, adaptor protein)
- DGCR8 (DGCR8 microprocessor complex subunit)
- FAM78A (family with sequence similarity 78 member A)
- FANK1 (fibronectin type III and ankyrin repeat domains 1)
- FBXW4P1 (F-box and WD repeat domain containing 4 pseudogene 1)
- FIBCD1 (fibrinogen C domain containing 1)
- IGLL5 (immunoglobulin lambda like polypeptide 5)
- LAMC3 (laminin subunit gamma 3)
- MAPK1 (mitogen-activated protein kinase 1)
- MED15 (mediator complex subunit 15)
- NBPF1 (NBPF member 1)
- NUP214 (nucleoporin 214)
- PDE4DIP (phosphodiesterase 4D interacting protein)
- PI4KA (phosphatidylinositol 4-kinase alpha)
- PPIL2 (peptidylprolyl isomerase like 2)
- PRAME (PRAME nuclear receptor transcriptional regulator)
- PRAME-AS (PRAME antisense RNA)
- RAB36 (RAB36, member RAS oncogene family)
- ROCK1P1 (Rho associated coiled-coil containing protein kinase 1 pseudogene 1)
- RSPH14 (radial spoke head 14 homolog)
- SDF2L1 (stromal cell derived factor 2 like 1)
- SERPIND1 (serpin family D member 1)
- SNAP29 (synaptosome associated protein 29)
- TOP3B (DNA topoisomerase III beta)
- TRIM48 (tripartite motif containing 48)
- TXNRD2 (thioredoxin reductase 2)
- YDJC (YdjC chitooligosaccharide deacetylase homolog)
- YPEL1 (yippee like 1)
- ZNF280A (zinc finger protein 280A)
- ZNF280B (zinc finger protein 280B)
- ZNF595 (zinc finger protein 595)
- ZNF718 (zinc finger protein 718)
